Organism: Homo sapiens
Source: UniBind robust binding sites (part 12 of 14)
Method: ChIP-seq peaks with a well-placed motif match, within 1000 bases of a transcription start site; from most of the collection's experiments

Genes with a site, most supported first, continued:
AC006063.1, RN7SL391P, RNU6-485P, ENSG00000285142, ENSG00000255885, ENSG00000256552, AICDA, ENSG00000255776, AC073651.1, EEF1A1P4, LMNTD1, AC055720.1, ENSG00000288532, ENSG00000276431, ENSG00000226472, ENSG00000290531, ENSG00000256176, LINC02387, ANKRD49P2, ENSG00000256843, AC025253.2, ENSG00000273015, AC008035.1, ENSG00000258352, ENSG00000257985,
AC004801.5, ENSG00000257885, AC024257.4, AC125611.3, TROAP-AS1, RNU6-834P, ENSG00000257649, KRT7-AS, ENSG00000285102, KRT85, MIR196A2, MIR615, LINC03234, LOC100240735, GPR84, ENSG00000257477, NEUROD4, RPL41, RNF41, ENSG00000274569, TAC3, INHBC, ENSG00000257953, LOC101927608, LOC101060021,
AC108721.2, AC025576.1, AC026124.2, RAB11AP2, IL22, ENSG00000256917, ENSG00000289283, ENSG00000257302, LNCOG, ENSG00000257191, RN7SKP261, AKIRIN1P1, MYF5, AC090679.2, AC090679.3, AC079598.1, AC010201.1, MRPL2P1, ENSG00000274647, LINC02404, LINC01619, MIR7844, AC008149.1, RMST, PAFAH1B2P2,
AC011595.2, LOC644746, AC087893.2, MIR619, RNA5SP373, MIR6761, ENSG00000229186, ENSG00000257624, ENSG00000258159, AC089999.2, LOC124900323, AC012157.2, ENSG00000255575, ENSG00000231313, HNF1A, ENSG00000289831, AC145423.3, MIR6880, LOC105370047, ENSG00000280097, ENSG00000280444, LOC121296, ENSG00000255933, ENSG00000279640, ENSG00000279704,
MIR6763, AC131212.1, P2RX2, ENSG00000280311, FAM230C, ENSG00000235876, ENSG00000230931, AL355516.1, ENSG00000234894, TUBA3C, TUBA3C-DT, ENSG00000121388, ENSG00000238286, ENSG00000236953, RNF17, ENSG00000218198, ENSG00000232162, RNU6-70P, ENSG00000226703, KATNBL1P1, AL139383.1, LINC00445, GAPDHP34, ENSG00000231404, AL157932.1,
ENSG00000237263, LINC00330, ENSG00000205105, AL138962.1, PPP1R26P1, ENSG00000274316, ENSG00000271652, SQSTM1P1, ENSG00000237849, LINC00393, RNY1P5, LINC00564, GPR18, ENSG00000287330, ENSG00000234445, DAOA-AS1, AL162574.1, MYO16, AL161431.1, ENSG00000279965, ENSG00000289010, ENSG00000225870, ENSG00000229520, KARS1P2, F10-AS1,
GRTP1-AS1, ATP4B, ENSG00000257558, ENSG00000277252, ENSG00000258781, OR4K3, OR4K15, OR11P1P, ENSG00000259162, ENSG00000291038, OR6S1, LOC100129923, RPGRIP1, ENSG00000241035, LOC100419912, TRAV26-2, TRAJ59, TRAJ60, TRAJ47, TRAJ36, TRAJ26, TRAJ20, TRAJ17, C14orf93, IL25,
ENSG00000258887, FITM1, FOXG1, ENSG00000257126, ENSG00000258474, RNU6-7, AL161665.2, ENSG00000258300, ENSG00000257720, MBIP, AL132857.1, AL359233.1, GEMIN2, ENSG00000258671, ENSG00000270503, ENSG00000286099, ENSG00000258568, ENSG00000289503, ENSG00000259093, LOC124900352, LOC124903437, AL122035.2, LOC100419668, SLC10A1, ENSG00000258930,
AC004828.2, ENSG00000176043, ENSG00000252839, AC005225.1, AF111169.4, ENSG00000258605, ENSG00000258826, CAP2P1, AL357093.1, RPS18P2, AL135818.1, RNU6-366P, SERPINA10, SERPINA12, LINC02279, ENSG00000287111, AL355102.3, AL162151.1, AL157871.5, SLC25A47, ENSG00000259023, AL137779.1, AL118558.4, RPL13P6, ENSG00000270705,
AL161669.3, AL132712.1, IGHJ6, IGHJ3P, IGHJ4, IGHJ5, IGHJ2, IGHJ1, IGHJ1P, IGHD7-27, ENSG00000289536, IGHD6-13, IGHD1-14, IGHV3-64D, IGHV3-29, IGHVII-30-1, IGHV3-30-2, IGHV5-51, IGHVII-62-1, ENSG00000258463, LOC100421667, SNORD116-1, SNORD116-4, SNORD115-9, LINC02346,
RN7SL628P, MIR211, GREM1-AS1, AC010809.2, EMC7, PGBD4, AC078909.1, ENSG00000259269, AC020658.4, AC022405.1, MIR4310, ENSG00000259433, AC084882.1, SLC24A5, AC022467.1, MIR4713HG, ENSG00000231169, WDR72, ENSG00000280362, ENSG00000261823, LIPC, ENSG00000289571, GOLGA2P11, MIR422A, AC011939.3,
ENSG00000271232, SPESP1, SPESP1-NOX5, LINC02259, REC114, CPLX3, LINGO1-AS1, ACSBG1, ENSG00000259493, ENSG00000259315, RN7SL417P, ENSG00000230373, ENSG00000291260, ENSG00000285667, LINC00928, ZNF710-AS1, ENSG00000275929, ENSG00000280304, RN7SL484P, ENSG00000259655, AC015712.7, ENSG00000259464, UBE2Q2P13, OR4F28P, ENSG00000278995,
ENSG00000230428, SOX8, AL031722.1, AC005606.1, CASKIN1, MIR4717, ENSG00000260272, TRIDDENT, ENSG00000280063, C16orf96, ENSG00000261617, TEKT5, TVP23A, ENSG00000175604, AC007598.1, SNX29-AS2, AC109597.2, LOC100887080, ENSG00000279276, ENSG00000279202, ENSG00000198106, ENSG00000289029, AC026471.4, ENSG00000261475, ENSG00000283065,
ENSG00000261197, DUX4L45, RNA5-8SP2, AGGF1P8, ENSG00000214581, ENSG00000259996, RNA5SP413, LINC02167, RNA5SP411, RNA5SP412, LOC100420642, LINC02133, ENSG00000243609, RPL34P29, NCOA5LP, ADCY7, AC007333.1, ENSG00000288801, MIR3935, AC026461.3, MT1E, MT1F, AC012181.1, AC012181.2, AC023825.2,
AC092118.2, ENSG00000260865, CDH8, TERB1, AC027682.5, RNU6-1262P, AC099314.1, RNU6-23P, RPS27P26, ENSG00000279412, ENSG00000279123, LOC105371335, ENSG00000283057, ENSG00000279592, ENSG00000289937, CTRB2, AC009054.2, AC009163.4, ENSG00000287194, MIR4719, VN2R10P, AC108097.1, AC092332.1, AC099313.1, BCO1,
MIR7854, LOC101928417, AC009063.1, AC010551.3, ATP2C2, AC025280.3, ENSG00000260340, AC133540.1, AC093519.2, NR3C1P1, LOC101927793, RPH3AL, ENSG00000262294, ENSG00000183688, SERPINF1, RTN4RL1-AS1, AC090617.2, SAMD11P1, ENSG00000272911, RAP1GAP2-AS1, ENSG00000261848, RNA5SP434, RN7SL774P, AC091153.2, FBXO39,
ENSG00000279296, ASGR2, MIR324, TMEM88, HES7, AC005695.2, DHRS7C, AC005323.2, MYHAS, MYH8, ENSG00000179277, ENSG00000290698, ENSG00000225442, ENSG00000278864, MIR6778, ENSG00000233327, ENSG00000290659, ENSG00000289213, ENSG00000279825, MFAP4, ENSG00000265099, ENSG00000266673, FLJ36000, ENSG00000265453, ENSG00000273171,
ENSG00000264066, MIR4732, ENSG00000263709, AC127024.2, ENSG00000264538, AC079336.3, Vault, SLC35G3, LHX1-DT, SPMAP1, MED1, PGAP3, MIR6867, KRT24, KRTAP1-5, KRTAP2-1, KRTAP4-5, KRTAP4-2, ENSG00000251439, AC125257.1, KAT2A, MIR5010, RPL34P30, AOC3, G6PC1,
RPL6P26, GFAP, ARL17B, AC018521.3, HOXB7, RNU1-42P, NGFR-AS1, ENSG00000204584, AC015909.3, ENSG00000253102, CHAD, LOC101927253, AC005921.2, ANKRD40CL, AC004584.3, LOC101927557, RNU6-623P, ENSG00000264907, ENSG00000271779, CACNG5, AC005544.2, RPL17P41, ENSG00000267184, AC125421.1, LINC02074,
RNA5SP448, AC011933.4, AC011933.2, GALR2, AC021683.5, ENSG00000279570, LOC124904072, GCGR, PPP1R27, ENSG00000279372, ENSG00000280407, AC132938.1, ENSG00000279143, AP006219.1, LINC01254, AP001099.1, LOC101927410, ENSG00000280302, AP001029.1, AP005482.2, LDLRAD4-AS3, ENSG00000288839, ENSG00000267150, UBE2CP2, ENSG00000283084,
AC090772.1, AC110603.1, AC012588.1, AC011825.2, LOC124904288, ENSG00000280365, RN7SKP26, LOC100422497, AC105105.3, AC105105.1, LINC01926, AC091576.1, ENSG00000275448, RNA5SP460, DIPK1C, ENSG00000264116, AC100863.1, GALR1, AC107892.1, AC125437.3, ENSG00000279637, AC114341.1, ENSG00000267530, LOC101928450, ENSG00000279009,
AC012615.5, AC006538.1, AC119403.1, RPL35P10, LOC105372244, AC005954.2, EBI3, AC007292.3, LRG1, ENSG00000267385, MIR7-3HG, ARRDC5, CAPS, AC104532.2, TGFBR3L, OR2Z1, RPL23AP78, OR7D2, ENSG00000291231, C3P1, MTND2P40, AC018761.3, MIR6795, ENSG00000269516, ENSG00000279748,
RN7SL835P, ENSG00000279172, ENSG00000268193, ENSG00000268560, MTDHP4, MTDHP2, MTDHP5, ENSG00000269471, RNA5-8SP4, ENSG00000267630, ENSG00000270849, LOC401913, AC002398.2, OVOL3, AC016590.4, AC022148.1, ENSG00000291089, LGALS4, AC104534.1, ENSG00000271299, ENSG00000268361, IGSF23, AC007785.1, PNMA8B, ENSG00000249210,
HNRNPMP2, ENSG00000269014, ENSG00000279861, ENSG00000278999, IZUMO1, TULP2, GFY, RPS11, MED25, LOC124904802, AC008743.1, SMIM47, KLK1, KLKP1, KLK14, SIGLEC17P, AC063977.6, CD33, CEACAM18, ENSG00000269580, ENSG00000289967, AC018755.1, ZNF350-AS1, AC010328.1, ENSG00000239912,
MIR526A1, CACNG6, ENSG00000240197, AC245884.1, AC245884.10, ENSG00000235181, ENSG00000238094, ENSG00000224730, ENSG00000237323, PTPRH, TMEM150B, SBK3, AC008735.1, ENSG00000279794, ENSG00000266907, ENSG00000268723, LOC100887072, ZNF132, ENSG00000269473, RN7SL693P, LOC105373346, ENSG00000233684, AC144450.1, LOC105373390, ENSG00000289300,
ENSG00000228585, AC007463.1, LOC124906144, LOC124900530, LOC105373432, ENSG00000214657, RN7SKP168, AC023137.1, AC012065.3, ENSG00000228999, FAM228A, LOC105374328, ENSG00000235072, CIB4, ENSG00000236099, TOGARAM2, AC109642.1, ENSG00000289727, NLRC4, RNU6-939P, ENSG00000235848, RPL7P12, ENSG00000235586, ENSG00000225900, AC009413.2,
VDAC1P13, LINC01819, ENSG00000278957, MCFD2-AS1, ENSG00000234690, GTF2A1L, ENSG00000233891, ENSG00000270335, AC009501.3, ENSG00000233716, ENSG00000228872, ENSG00000288932, ENSG00000229462, MIR3126, AC016700.3, NAT8, ENSG00000204872, TPRKB, ENSG00000271536, AC005041.3, ENSG00000270532, ENSG00000203363, SMYD1, IGKV4-1, IGKV3-7,
OTOP1P1, AC092675.1, CNGA3, AC092675.2, ENSG00000238029, IL1R1-AS1, ENSG00000231723, LOC124908058, AC018802.2, AC016994.1, LINC01885, GMCL1P2, AC017002.5, IL37, IL36G, LINC01854, SSBP3P6, LOC100422513, RNA5SP104, MANEALP1, RN7SKP141, HNMT, AHCYP4, ENSG00000275372, ENSG00000273537,
ENSG00000277444, TEX41, ENSG00000198526, ENSG00000289474, MIR6888, TBR1, SLC4A10, NOSTRIN, CERS6-AS1, ENSG00000226072, SP9, ENSG00000179997, AC009336.1, LOC105373757, ENSG00000225808, LOC124906145, KRT18P29, ENSG00000232568, ENSG00000290089, AC006460.1, ENSG00000235218, AC104823.1, ANKRD44-IT1, BICD1P1, ENSG00000224672,
RPS2P16, CD28, LOC100132669, AC007879.2, RNA5SP116, LOC105373854, CRYGD, CRYGB, ENSG00000228111, CPS1, LANCL1, AC072062.1, LOC100533848, CATIP-AS2, PLCD4, CFAP65, LOC105373888, ENSG00000231802, RPL23AP28, GAPDHP49, ENSG00000226539, SCYGR1, SCYGR8, RNY4P19, ALPG,
LOC101928881, ENSG00000289129, RN7SL32P, SCARNA5, SCARNA6, UGT1A10, ENSG00000228445, MSL3P1, ENSG00000280744, LOC101927896, LOC93463, AC104667.1, RBM44, KLHL30, LINC01940, ENSG00000220256, AQP12B, AGXT, GAL3ST2, NEU4, LOC124905349, RTP5, ANGPT4, ENSG00000215388, C20orf202,
SIRPD, ENSG00000242324, ENSG00000260861, LOC100289473, RPL19P1, ENSG00000241690, C20orf141, MIR103A2, MIR103B2, AL031670.1, ENSG00000225640, RN7SL498P, AL035461.2, ENSG00000289505, AL158042.1, ENSG00000289572, ENSG00000226229, AL121892.1, FOXA2, ENSG00000279447, LINC03125, AL121894.2, ENSG00000236168, GAPDHP53, AL035252.5,
AL078587.1, AL078587.2, AL121583.1, RPS2P1, AL034422.1, KIAA1755, AL035665.2, EMILIN3, LINC01728, MMP9, ENSG00000215452, RNU6-497P, ENSG00000215448, ENSG00000234967, ENSG00000237423, AL121888.2, AL049541.2, SNORD12B, PTGIS, RPSAP1, MIR3194, RPL36P1, ENSG00000197670, ENSG00000241721, CASS4,
ENSG00000228601, AL157414.1, AL157414.4, LOC105372686, MIR4325, ENSG00000276722, CDH26, MIR548AG2, ENSG00000276627, AL121910.1, CDH4-AS2, AL096828.6, CHRNA4, AL353658.2, ENSG00000231208, ENSG00000279610, ENSG00000279579, ENSG00000264063, AP003900.1, ENSG00000290523, ENSG00000278678, ENSG00000224860, AJ009632.2, ENSG00000226043, AP000146.1,
AP001442.1, CYYR1, MIR4759, HEMK2, GRIK1, RPL8P2, TCP10L, ENSG00000229086, MIR6501, ENSG00000233213, AP001434.1, LOC101928398, AF064860.2, RNA5SP492, TMPRSS3, ENSG00000289546, AP001063.1, ENSG00000287088, KRTAP10-4, KRTAP12-3, ENSG00000289144, LINC00316, IGKV3OR22-2, AC006946.2, SLC25A18,
AC007666.2, GSC2, KRT18P62, AC000068.3, MIR6816, KRT18P5, TOP3B, ENSG00000253242, IGLV1-50, ENSG00000253913, IGLC1, FBXW4P1, RN7SL263P, IGLL1, RGL4, ENSG00000291299, AL008721.2, Z98949.3, CABP7-DT, HORMAD2, HORMAD2-AS1, SLC5A4, AL008723.2, HMOX1, LOC100500719,
IFT27, TMPRSS6, AL022322.2, AL021707.8, MIURF, ENTHD1, CSDC2, LOC105373044, MIR33A, NAGA, Z99716.2, CYP2D6, ARHGAP8, AL008718.3, MIR4762, ENSG00000197182, ENSG00000232897, AL671710.1, KLHDC7B-DT, ENSG00000289947, LINC01986, RPS8P6, DNAJC19P4, IL5RA, CD24P5,
RN7SL553P, AC034187.1, AC018809.2, ENSG00000224771, ENSG00000251038, TIMP4, ENSG00000250939, RNA5SP124, FGD5, ENSG00000226441, RNU7-10P, SALL4P5, ENSG00000213877, ENSG00000238225, ENSG00000223899, KRT8P18, NBPF21P, ENSG00000231668, ENSG00000231243, RPL36P20, TGM4, ENSG00000236930, PRSS42P, MRPL57P3, CAMKV,
U73169.1, ITIH4, SPATA12, ENSG00000283511, ENSG00000290077, AC112219.2, POU1F1, ENSG00000243635, CSP2, AC063944.3, ENSG00000279277, CFAP44, LSAMP, POPDC2, RNU4-62P, RN7SL172P, UMPS, ENSG00000288713, C3orf22, SF3A2P1, AC108673.2, COL6A5, TMEM108, BFSP2-AS1, LINC01210,
ENSG00000239207, AC131210.1, ENSG00000244493, ENSG00000244358, AC092958.2, ENSG00000239408, WDR70P1, TM4SF4, GPR149, AC073359.2, AC091607.2, ENSG00000241879, LRRC31, KRT18P43, AC073288.1, ENSG00000240704, RN7SL141P, SPATA16, LINC00501, MTHFD2P7, ENSG00000282327, GAPDHP36, ENSG00000237806, ENSG00000289435, CYP2AB1P,
HTR3C, ECE2, ENSG00000197099, BCL6-AS1, GCNT1P3, AC092966.1, ENSG00000288979, NEUID, SLC26A1, RNF212, AC092535.4, ENSG00000215367, AL136360.2, AC105415.1, CYTL1, ENSG00000284847, ENSG00000251186, HMX1, AC105916.1, MIR3138, ENSG00000249334, SNORA75B, ENSG00000248238, GBA3, AC092436.3,
ENSG00000251325, ENSG00000248685, ENSG00000261761, PSME2P4, KLB, ENSG00000248283, ERVMER34-1, AC013724.1, ENSG00000285711, ENSG00000270257, UGT2A3, ENSG00000251284, LOC124900887, ENSG00000270098, ENSG00000248641, ENSG00000249051, AC098825.1, PPEF2, SDAD1-AS1, RPL7P17, ENSG00000250325, LOC391674, AC114781.2, RMP24P1, AC034154.1,
ADH1B, DAPP1, AC004052.1, AC096577.1, RNU6-553P, DKK2, ENSG00000249465, TUBB8P3, ENSG00000240459, ALPK1, GET1P1, LOC105377378, ACTN4P1, TECRP2, LOC100421868, LOC105377451, RN7SKP253, LINC02432, ENSG00000249245, TTC29, ENSG00000280219, RN7SL254P, LRBA-AS1, AC097375.4, AC097375.5,
LOC100419960, ENSG00000279703, AC079768.2, AC084866.2, MIR548T, LOC100131553, TEMN3-AS1, CIBAR1P2, FBLP1, ENSG00000227765, AC108472.1, ENSG00000250523, DUX4L8, ENSG00000248949, MIR4277, AC025183.3, ENSG00000250417, AC091891.1, RNA5SP176, ENSG00000279075, MIR4636, ENSG00000271980, ENSG00000287581, LOC391741, AC026785.3,
ENSG00000250667, TAF11L3, H3P21, CDH18, ENSG00000249490, LINC02241, PURPL, ENSG00000226400, ENSG00000250587, AC113386.1, TMEM183AP2, TTC23L, TTC23L-AS1, RANBP3L, RNA5SP181, SLC1A3, EGFLAM-AS5, C6, ENSG00000248554, AC122694.1, HSPB3, ANKRD55, ACTBL2, LINC03152, LOC124900212,
ENSG00000253801, ENSG00000213830, ENSG00000244061, ENSG00000242602, MIR4804, LOC105379030, ENSG00000250071, RNU6-680P, RNA5SP186, ENSG00000213763, ENSG00000250330, ENSG00000251050, ENSG00000251675, ENSG00000251001, AC104118.1, MIR4280HG, AC008906.2, ENSG00000227836, ENSG00000251553, RN7SKP62, ENSG00000288965, EPB41L4A, ENSG00000246316, LOC105379130, RNU6-644P,
RN7SL174P, RNA5SP190, ENSG00000234259, ENSG00000248955, ENSG00000275939, PDLIM4, LOC107986453, WNT8A, H3P25, PFDN1, VTRNA1-2, SLC25A2, ENSG00000280047, FGF1, AC008652.1, PPP2R2B-IT1, ENSG00000248696, ENSG00000241907, SYNPO-AS2, LOC100420127, ENSG00000271494, FAT2, CIR1P1, ENSG00000254246, AC091979.2,
LINC01847, GABRA1, AC010291.1, ENSG00000253660, KCNIP1, ENSG00000253348, GABRP, LINC01944, ENSG00000290019, ENSG00000289493, LINC01484, RN7SL684P, PFN3, PROP1, ENSG00000253520, MIR1229, ENSG00000249412, ENSG00000249287, ENSG00000289842, DDERMMAL, AL162718.1, ENSG00000230570, AL358777.1, SUMO2P12, 5S_rRNA,
MIR4639, ENSG00000217314, E2F3-IT1, SOX4, SLC17A2, ENSG00000271071, AL133255.1, OR2W6P, NKAPL, GPX6, RPSAP2, RN7SL471P, OR2W1-AS1, OR2B3, ENSG00000261548, TRIM31, POU5F1, ENSG00000229836, MIR6891, DDX39B, DDX39B-AS1, SNORD84, LTA, ENSG00000289406, SNORA38,
ENSG00000291302, VWA7, SLC44A4, CFB, RPL32P1, ENSG00000237398, ENSG00000220583, ENSG00000286550, AL353597.1, LOC100128655, ENSG00000218986, TREML1, ENSG00000290034, TREM1, GUCA1A, ENSG00000289216, KLHDC3, MEA1, ENSG00000220614, AL136131.2, NUDT19P4, ADGRF5, ADGRF4, CRISP1, LINC01564,
ENSG00000220666, ENSG00000216687, ENSG00000218617, ENSG00000219575, LOC105377858, AL360157.1, RN7SL643P, GJB7, ENSG00000218793, PRDM13, MCHR2, MCHR2-AS1, ENSG00000218475, ENSG00000227072, LINC02527, ENSG00000272714, ENSG00000286299, LINC02523, RSPO3, THEMIS, EEF1DP5, ENSG00000220884, AL121970.1, MIR3662, LINC02539,
AL591468.2, RPSAP42, NHSL1, RPS18P10, ENSG00000228283, LRP11-AS1, RAET1L, IYD, IPCEF1, AL139330.1, SRP72P2, AL590286.2, DKFZp451B082, LOC124901499, Z97205.2, HNRNPA1P49, MIR1913, FRMD1, AL606970.5, DACT2, LOC101929614, LOC102724511, LOC105378153, ENSG00000249852, ELFN1-AS1,
PAPOLB, RNF216-IT1, LOC100533631, LRRC72, TSPAN13, AC003986.2, SP8, RPL12P10, ENSG00000226329, AK3P3, ENSG00000232553, LOC107986777, LOC124901604, ENSG00000280255, ENSG00000272801, ENSG00000273433, ENSG00000278592, AC004549.1, FKBP14, AC007036.1, ENSG00000281039, AC004691.1, PPP1R17, RN7SL505P, ENSG00000274328,
LOC124901616, ENSG00000228770, CDCA3P1, NME8, ENSG00000225992, POU6F2-AS1, ENSG00000226220, ENSG00000289403, PGAM2, AC017116.1, ENSG00000279853, VWC2, DDC-AS1, RNF138P2, LINC01446, LINC01445, FKBP9P1, ENSG00000224172, LOC441239, ENSG00000229064, ENSG00000275121, GTF2IP1, PMS2P2, STAG3L1, ENSG00000230882,
SSC4D, SPDYE18, CCDC146-AS1, RPL13AP17, ENSG00000279326, LOC100419447, SLC66A2P1, AC000065.2, AC000065.1, MUC12, AC005086.2, DNAJC2, ENSG00000243352, RPL36P12, RNU6-392P, AC005050.3, CTB-30L5.1, LOC100420226, ENSG00000225358, GPR85, WNT2, CFTR-AS2, FEZF1, TAS2R16, PAX4,
OPN1SW, KCP, ENSG00000230626, MIR182, ENSG00000226045, ENSG00000226205, CALD1, ENSG00000271414, RPL15P11, SLC13A4, FAM180A, LOC124900235, RNA5SP248, AC005692.2, RNU1-82P, TAS2R6P, TRBV4-2, TRBV6-3, TRBV6-5, TRBV11-3, TRBVB, TRBJ2-1, ENSG00000179420, ENSG00000290761, OR2A14,
ENSG00000290816, LOC101928733, GIMAP8, GIMAP1, GIMAP1-GIMAP5, TMEM176B, ENSG00000241456, ENSG00000240132, GALNTL5, ENSG00000270584, RNF32-AS1, ENSG00000285821, ENSG00000254193, FAM87A, LOC401442, AF067845.5, ENSG00000254265, MIR596, ENSG00000291048, ENSG00000253887, MIR124-1, C8orf74, AF131215.6, FAM86B2-DT, ENSG00000284663,
MTMR7, ADAM24P, AC011726.3, STMN4, ENSG00000253875, ENSG00000279041, ENSG00000254320, AC124067.1, RPL17P30, AC103843.1, ENSG00000253312, ENSG00000233858, PPDPFL, LOC100422267, ENSG00000244159, ENSG00000253840, LINC00968, RPL37P6, AC087664.1, ENSG00000253879, AC120042.1, TTPA, RPL13P11, STAU2-AS1, RNU6-1197P,
ENSG00000254023, ENSG00000270866, LINC01109, ENSG00000276673, RPL3P9, SLC10A5, ENSG00000280193, ENSG00000231942, RPL32P4, FSBP, AP003355.2, OSR2, AC016877.3, LOC124902079, ENSG00000250684, AC025370.1, DCSTAMP, AC012564.1, SACK1A-AS1, KLHL38, ENSG00000253885, AC104370.1, TMEM71, TG, ENSG00000271048,
AC105213.1, ENSG00000253288, AC087354.1, AC107375.1, ADGRB1, CYP11B1, ENSG00000291308, LY6H, ENSG00000181097, AC234917.2, MIR939, GPT, AC084125.3, AF186192.3, ENSG00000231808, AL158832.2, TPD52L3, TYRP1, LURAP1L, LINC00583, PES1P2, RN7SL720P, ENSG00000270712, MIR31, H3P30,
GARIN3P1, ENSG00000280683, AL589642.2, SUGT1P1, PRSS3, ENSG00000226801, ENSG00000230729, CCL27, CA9, AL133410.1, ENSG00000290538, ENSG00000288571, LOC105376030, ENSG00000223716, ENSG00000229511, AL773545.1, ENSG00000236966, ENSG00000278647, RNA5SP285, LOC100133316, AL161447.2, AL353613.1, AL353752.2, ENSG00000237747, AL158071.4,
ASPN, EEF1DP2, BARX1-DT, ENSG00000224764, RNU6-1160P, ENSG00000254633, ENSG00000277465, ENSG00000271086, ENSG00000234709, ENSG00000289079, ENSG00000228366, ENSG00000228948, ENSG00000234323, LOC340512, RNA5SP293, ACTL7B, MUPP, AL513122.2, OR1J1, MIR600, LOC613206, NR5A1, ENSG00000227845, ENSG00000253079, MIR199B,
MIR3154, MIR219A2HG, MIR219B, MIR219A2, ENSG00000228510, ENSG00000236146, MIR6855, GPRACR, OBP2B, SNORD24, FAM163B, DBH, FCN2, MIR4292, AL807752.2, ENSG00000228572, LINC00685, CRLF2, MIR3690, ENSG00000236017, AL683807.2, GOT2P7, ENSG00000237539, ENSG00000214322, RS1,
ENSG00000237836, SNRPEP9, VENTXP1, ENSG00000223723, FTH1P29, PRRG1, ENSG00000250349, ENSG00000237661, ENSG00000225238, ENSG00000233033, LINC01204, ENSG00000270069, ENSG00000214009, ENSG00000236751, ARAF, ENSG00000289890, ENSG00000288053, AC232271.2, EZHIP, ENSG00000276689, PIN4, ENSG00000203397, ATRX, HDX, UBE2DNL,
POF1B, CHM, NOX1, FOXN3P1, GPRASP1, BEX2, TCEAL9, RNF128, PRPS1, COL4A6, RPS5P7, STEEP1, MCTS1, MEMO1P4, SH2D1A, ENSG00000234592, SMARCA1, AL023653.1, UTP14A, ENSG00000238188, ENSG00000228450, PABIR2, WDR4P1, CT45A6, GPR101,
TRMT1P1, DUTP4, PRRG3, GABRQ, PNMA3, LOC105373373, ENSG00000232249, ZFP92, KRT18P48, ENSG00000284987, TKTL1, TEX28, AC245140.1, ENSG00000239893, DDX3Y, ENSG00000234620, TTTY13, ENSG00000268903, FAM87B, ENSG00000290784, AL645608.4, RNF223, ENSG00000274481, CFAP74, PRKCZ-AS1,
AL139246.4, ENSG00000225931, AC242022.2, AC242022.1, AL008733.1, ENSG00000287828, LINC02780, Z98259.1, Z98259.3, ENSG00000264341, AL034417.4, ENSG00000227634, AL358876.2, ENSG00000232912, ENSG00000233268, MASP2, MTOR-AS1, ENSG00000253086, ANGPTL7, RNU6-291P, FBXO2, C1orf167-AS1, NPPA, ENSG00000275915, MIR6729,
RNU6-777P, SNORA59A, CFAP107, PRAMEF18, ENSG00000235829, FHAD1-AS1, CTRC, AL121992.3, ENSG00000224459, ENSG00000233929, AL137798.1, CROCCP4, LOC124903859, AL357509.1, ENSG00000230035, MIR4695, AKR7L, AKR7A3, ENSG00000240490, PLA2G2D, ENSG00000289715, RPL21P29, CELA3B, CELA3A, ENSG00000271428,
MIR4684, AL512444.1, ENSG00000229010, ENSG00000278572, TENT5B, NPM1P39, ENSG00000238231, ATP5IF1, ENSG00000290123, SNORA73B, LINC01756, AL137076.1, AL161638.2, AL161638.1, AL136115.1, AL136115.3, AC114489.1, ENSG00000236065, ENSG00000239670, GJA4, ENSG00000236274, CFAP97P1, CSF3R, AL390839.2, ENSG00000238063,
RNU6-605P, RNA5SP44, SNORA55, ENSG00000289711, ENSG00000229213, ENSG00000226745, RN7SL326P, LOC100418723, LOC128125817, ENSG00000227538, ENSG00000236180, C1orf50-AS1, LOC124904721, ENSG00000233674, ENSG00000224751, P3R3URF, P3R3URF-PIK3R3, EFCAB14-AS1, CYP4A22, PDZK1IP1, FOXE3, ENSG00000237180, SLC5A9, MIR6500, ENSG00000213478,
AL162430.2, AC104170.2, ENSG00000227742, ENSG00000230604, ENSG00000213735, ENSG00000237663, AL445183.1, SLC25A3P1, DMRTB1, LDLRAD1, ENSG00000287582, CIMAP2, AC096536.3, ENSG00000260971, C8B, AL136985.1, ENSG00000229332, AC099791.3, L1TD1, ENSG00000237163, AL162400.2, AL445205.1, UBE2U, ENSG00000224570, RN7SL854P,
MIR3117, ENSG00000235200, RNU7-80P, ARL5AP3, AL035412.1, LINC01788, ENSG00000235079, KRT8P21, ACTG1P21, ENSG00000219201, DNAJB4, AC103591.3, ENSG00000213560, ENSG00000227556, AC099671.1, ENSG00000235756, ENSG00000277670, ENSG00000227062, ENSG00000234108, RPL7P10, AL035706.1, DNASE2B, ENSG00000240520, MIR4423, ENSG00000224466,
RN7SL583P, LOC105378842, CAPNS1P1, ENSG00000223896, ENSG00000229052, CHCHD2P5, ABCA4, ENSG00000232857, RN7SKP270, RNU4-75P, RNU6-750P, ENSG00000241073, ENSG00000215871, AC104457.2, AC099670.3, AC095032.2, THAP3P1, ENSG00000237460, ENSG00000228054, CHIA, OVGP1, KCND3-IT1, AL354760.1, ENSG00000228040, AL390242.1,
RPS15P1, MTND5P20, AP4B1-AS1, PTPN22, AMPD1, NGF-AS1, AL049825.1, ENSG00000229101, ENSG00000232185, NHLH2, LINC01762, AL390066.2, LINC02868, CD2, LINC01525, ENSG00000279513, ENSG00000223575, ENSG00000235595, ENSG00000290999, LOC124904640, PDE4DIPP4, H3P4, AC244453.1, SRGAP2C, RUMY2,
AC239800.2, ENSG00000234571, ENSG00000229002, SRGAP2B, HJV, ENSG00000287978, ENSG00000277655, ENSG00000291243, AC244394.2, ENSG00000230832, LOC100130018, AC241644.2, LINC02804, AC245100.1, LOC124904403, ENSG00000289642, H2BC19P, H2AC20, RPL6P31, RN7SL480P, HORMAD1, ENSG00000236713, CTXND2, ENSG00000259357, RNU6-884P,
PIP5K1A, LOC124900437, RNU6-1062P, AL589765.4, AL589765.6, LINGO4, AL450992.2, AL589986.1, CRNN, LCE3E, KPLCE, LCE1B, IVL, SPRR1A, SPRR2G, PRR9, RNU6-160P, ENSG00000237008, S100A8, MIR8083, RN7SL372P, ENSG00000231827, LOC343052, SNORA58B, RNU6-121P,
AQP10, RNU7-57P, GBA1LP, ENSG00000271267, ENSG00000225082, ENSG00000287839, LOC124904686, SCARNA4, LOC124900449, ENSG00000288835, TTC24, AL365181.4, KRT8P45, CD1C, OR10T2, OR10R3P, OR6P1, OR6K3, ENSG00000226949, MNDA, OR10J6P, LOC101928264, SLAMF8, SLAMF6, CD48,
LOC101928372, ENSG00000232879, FCER1G, ENSG00000215840, C1orf226, ENSG00000230739, CCDC190, ENSG00000225719, AL357568.2, LOC107985451, PRELID1P7, LRRC52-AS1, AL356441.1, RPS13P1, RPL26P12, AL358115.1, MIR3658, LOC100420658, RNA5SP64, ENSG00000203307, XCL1, DPT, ENSG00000213063, FMO6P, FMO1,
ENSG00000236741, C1orf105, ENSG00000229785, LOC646870, ENSG00000289426, RN7SKP160, SERPINC1, RPL30P1, ENSG00000223828, ENSG00000289425, ENSG00000181101, ENSG00000225904, ENSG00000228196, AL160286.2, LINC02818, RN7SL230P, ENSG00000251520, ENSG00000270711, AL162431.1, RNA5SP70, AL355482.2, RNA5SP71, ENSG00000226570, AL354953.1, LINC01036,
ENSG00000150732, AL691515.2, ENSG00000228215, ENSG00000228687, AL136322.1, ENSG00000233040, ENSG00000227747, AC105941.1, RIDAP1, RNU6-716P, NR5A2, RNU6-570P, ENSG00000233827, AC104461.1, LOC101929305, CACNA1S, IGFN1, LOC124904582, AC092800.1, RNU6-501P, ENSG00000232296, ENSG00000230280, ATP2B4, ERLNC1, ENSG00000225522,
LINC00628, ENSG00000240219, RNA5SP75, CNTN2, ENSG00000235363, RNU6-418P, RAB7B, RHEX, PIGR, AL445493.3, ENSG00000225712, LINC01696, ENSG00000231648, MIR205HG, HSD11B1-AS1, LOC124904503, NTRAS, RPS5P4, ENSG00000283518, ENSG00000250536, ENSG00000185221, ENSG00000223869, USH2A-AS2, AL355526.1, LOC124904668,
MIR194-1, ENSG00000221571, AL360013.3, ENSG00000227585, ENSG00000227925, ENSG00000229399, AL359979.1, ENSG00000227621, ENSG00000286719, AL117348.1, LEFTY2, ENSG00000234478, ENSG00000228525, AL353689.2, RPS18P3, ENSG00000278180, ENSG00000227711, MIR3620, ENSG00000215811, RNA5S11, AL117350.1, RNA5SP79, ENSG00000224436, ENSG00000232175, MIR4427,
ENSG00000225486, LINC00184, ENSG00000228044, ENSG00000282097, LINC02971, RPL23AP23, ENSG00000227962, AL139161.1, AL122018.2, ENO1P1, MT1HL1, AL590490.1, LOC100506929, TUBB8P6, ENSG00000277099, AL590483.4, AL358177.1, AL645465.1, RNU1-132P, CHCHD4P5, ENSG00000227728, ENSG00000235386, ZNF124, NLRP3, OR2W5P,
OR2G3, OR2T4, OR14I1, ENSG00000242529, DPY19L4P1, DIP2C-AS2, DIP2C-AS1, ENSG00000234962, MIR6072, ENSG00000234556, ENSG00000231743, ENSG00000288566, LOC124902537, AL139280.2, ENSG00000289882, LINC02669, AL450322.1, LINC02639, LOC107984195, LOC105376381, LOC124902573, SDCBPP1, ENSG00000212743, LOC107984202, LINC02648,
ENSG00000235141, KRT8P37, ENSG00000236420, LINC00710, AL136369.2, PROSER2-AS1, ENSG00000289920, ENSG00000228330, LOC105376419, FRMD4A, AL450384.1, ENSG00000238246, RNU6-15P, ENSG00000232497, ENSG00000236777, AL513128.3, ENSG00000279819, ENSG00000289188, ENSG00000228667, ENSG00000274242, RN7SKP220, LINC00836, ENSG00000284951, RNA5SP307, AL390961.1,
RNU2-24P, MRPS21P5, RPSAP10, LINC02652, RNU6-1067P, ENSG00000290014, NIFKP1, ENSG00000272381, RN7SL825P, RPS4XP11, AL158834.2, RNU6-1244P, RNU6-847P, ENSG00000227313, TLK2P2, ENSG00000224761, ENSG00000290887, AL450326.3, LOC124902534, CUBNP3, OR6D1P, LOC102724323, WASHC2FP, ENSG00000228702, FAM25EP,
NPY4R, RNA5SP311, FRMPD2B, GDF2, ENSG00000248682, C10orf71, RNU7-107P, RSU1P3, AC036101.1, RPLP1P10, ENSG00000226557, ENSG00000122872, ENSG00000234489, ENSG00000216740, RNU6-523P, ENSG00000235645, AC022392.1, MIR4676, ENSG00000279502, PLA2G12B, MYOZ1, BMS1P4, BMS1P4-AGAP5, GLUD1P3, ENSG00000290737

Transcription factor: CTCF (CCCTC-binding factor)
